FLI1 (Fli-1 proto-oncogene, ETS transcription factor)
Homo sapiens, ChEA3 tissue library, skin

Content: genes co-expressed with the factor in samples of this tissue

Co-expressed genes (300):
GIMAP8, CSF2RB, TAL1, GIMAP6, GIMAP7, CARD8, P2RY14, GIMAP4, CDC42SE2, YPEL2, LY75, RTN1, CCDC152, CCL14, GIMAP5, HIPK1, N4BP2L1, SCARF1, LMO2, KMT2E, CD34, PCMTD1, PTGDR, MAF, CD1E,
RNF149, SUCNR1, BCL11B, RP11-693N9.2, CCR6, MAP4K5, CCL15-CCL14, NPY1R, TRA2A, PDCD4, RERGL, PHYHIPL, CXCR4, MARCHF1, XRN1, SMIM14, NPTN, IRF8, FGD5, SIAH1, GLCCI1, SH3BP2, LEPR, RNASE6, KL,
MDFIC, AFF1, AXIN2, PECAM1, CLDN8, GGTA1P, EMCN, PPP1R2, ANGPTL5, ZNF273, CH507-9B2.9, RAB1A, CD1A, HOOK3, USP6, ITM2A, ID4, MYLK4, SHE, MS4A6A, ITM2B, PCDHB4, XCR1, RAB14, PPP4R3A,
TSPAN8, GIPC2, GATM, PRRC1, TCF4, ADGRF5, TMEM65, OTUD7A, REST, GMFG, GCH1, RAI2, CLEC5A, MAT2B, EBF1, PTPRO, RP11-569G9.7, CPEB2, SELENOP, ALG13, RALA, MAFB, ZBTB18, PTPRB, CDH5,
HAL, OTUD1, LILRB5, HYCC2, NAB1, FBXW7, ZC2HC1A, CLINT1, MYB, MRFAP1L1, RP11-35D5.4, CUL4A, CLEC7A, CLCN3, CD9, POLR2M, MAP3K1, SMARCA2, TNFRSF13C, SOX17, RAB6A, TSPAN13, CNTNAP3B, FGD2, TFAP2C,
PLSCR4, EGLN1, ANKRD46, CX3CR1, TANC1, PPP3CB, CPEB3, PREPL, AADACL2, CA13, REEP1, VAPA, PCDHB14, MTND5P26, TET3, H3-3A, ZFAND6, SASH1, CNTD1, BTC, TMPRSS11GP, MBNL2, LRIG2, MKRN1, SLC22A3,
TMEM100, FRMD4A, NUDT4, SPAG16, PRKAA1, ATP8B4, ECSCR, MMD, CPE, CHPT1, CLEC9A, LVRN, MANSC1, UBE2E2, PCYT1A, PLA2G4D, GAS1, GABARAPL2, ARID1B, FAM13C, SLC15A1, MS4A4A, CLEC2A, CTD-2287O16.1, YTHDF2,
CTD-2290C23.1, ARGLU1, PCDHB10, PPP6C, ACADL, VPS36, KLRA1P, DIPK2B, CELF2, HECA, MEAF6, FAM153A, RUNDC3B, ATAD2B, IL33, CAVIN2, AC025335.1, TPRG1, ZMAT1, RORA, RAB11A, PANK1, SNIP1, MPP7, RIOX2,
ARAP2, TNFRSF19, CMAHP, EPS15, SPRY1, YTHDC1, H3-3B, SLC28A3, SRSF2, C11orf71, ZDHHC17, GJA1, ENDOU, IKZF5, TMEM9B, GLTP, EVI2B, L3MBTL4, KLRF2, RCOR3, PSMD5, TRIT1, UVSSA, MYCT1, FAM135A,
TTC32, OR7E28P, ANKRD62P1, HP1BP3, NDUFA5, SH3D19, CDC37L1, CYRIA, GLDN, TUSC1, CLPX, EIF4E, MTATP6P26, NEBL, LRRC1, TMEM168, PLAGL1, ZNF548, CMPK1, CCL13, SRRM1, YTHDC2, RP11-452N17.1, ETV3, EIF4E3,
TENM1, MOB1B, NFIA, CHSY1, CILK1, SMNDC1, NAP1L2, ZFP14, TIFA, PHF10, KDM2B, GASK1B, CD200R1, PCF11, P2RY1, PLEKHA1, ZRANB2, RGS18, CLK4, PLEKHF2, LAPTM4A, ZNF677, FAM153B, C1orf162, MBTD1,
AFTPH, CTDSPL2, WIF1, TAPT1, LSM14A, ZBTB43, CALCRL, PROS1, PEX11B, ADGRL4, TAF1, SLC22A5, CD69, INSYN2A, MTHFD2L, RASGRP1, TDRD10, SS18L1, CYP21A2, RABGAP1L, PPM1B, NFIB, BICRAL, PIK3C2B, HNRNPH1
